GO term: trans-synaptic signaling by BDNF, modulating synaptic transmission
Species: Canis lupus familiaris
Database: Gene Ontology annotations
Description: Cell-cell signaling between presynapse and postsynapse, via the vesicular release and reception of brain derived neurotrophic factor (BDNF), that modulates the synaptic transmission properties of the synapse.
Identifier: GO:0099183
Parent terms: is a trans-synaptic signaling by BDNF; is a trans-synaptic signaling, modulating synaptic transmission
Aspect: biological process
Evidence codes: IEA electronic annotation

Genes annotated directly (2):
- BDNF (brain derived neurotrophic factor): involved in, IEA
- PLAT (plasminogen activator, tissue type): involved in, IEA
